EEA1 (early endosome antigen 1)
Homo sapiens, ChEA3 tissue library, prostate

Content: genes co-expressed with the factor in samples of this tissue

Co-expressed genes (300):
SCAF11, RBM41, RIF1, BCLAF1, MINDY2, ROCK2, PHIP, DAAM1, GOLGA4, CEP290, ARID4B, TRIP11, KDM5A, ARID4A, CCDC186, PWWP2A, RSRC2, RO60, GOLGB1, RUFY2, ZDHHC17, ZNF37A, MAN1A2, VPS36, PHF3,
XRN1, CEP83, AKAP9, ATAD2B, ATRX, USF3, RP11-737O24.3, BPTF, NAA16, CCDC91, BOD1L1, PAN3, ARFGEF1, KRABD5, MLH3, LRRFIP1, VPS13C, ANKRD12, ODR4, SREK1, MYO9A, CEP350, PHC3, UBR1, CCP110,
SLTM, SCLT1, GCC2, PPP1R12A, SCAPER, CEP295, MGA, SENP6, PAWR, DYNC2H1, BRD7, LRRC49, NAA15, PUS7L, UEVLD, UTP14C, WAC, ZNF791, TYW5, DENND4A, NHLRC2, AKAP11, RBBP6, RAB21, ROCK1,
SENP5, CHD9, CSPP1, PIK3C2A, CRYBG3, ZC3H6, AC141586.5, HELZ, PCM1, GIGYF2, SEC63, PLEKHA5, ZNF721, NSRP1, CNOT2, FRA10AC1, PRP4K, N4BP2, CCDC66, ZNF268, ZNF674, POU2F1, RRP8, REST, KRIT1,
RSF1, CENATAC, ZNF829, KRR1, APC, GPALPP1, BRWD1, TRIM44, ZNF708, HYCC2, CEP85L, FER, FRYL, NAA25, RABEP1, KMT2A, RBM26, USP47, ZNF236, CPEB3, ATF7IP, BRD10, ZNF292, FAM9C, THUMPD1,
RAD50, DIS3, LARP1B, RESF1, BRWD3, UBN2, CENPC, ITSN2, TET2, RAB3IP, SNX13, ZNF430, USP37, NCOR1, TRIM13, USP15, SYCP3, SLX4IP, IFT54, ETFBKMT, NEK5, DNAJC21, FGD4, ZNF570, CLIP1,
ZNF106, ZNF782, USP34, PPP1R9A, SGK3, CNTLN, ZNF557, XIAP, MIS18BP1, CHD1, ZNF644, ANKRD26, METTL15, FBXW7, ZNF141, CEBPZOS, ZNF431, ZNF788P, PPIG, PLEKHA3, SLC24A1, SLK, PYGO1, AFG2A, ZC3H13,
ZNF100, ZNG1F, CTD-2026D20.3, SMC3, RP11-213G2.3, CWF19L2, SETX, ZNF85, INO80D, PAG1, BCLAF3, NIPBL, FAM227B, KATNAL2, STX17, UACA, ZNF766, ZNF37BP, RPGRIP1L, POC1B, INTS6, SPIN2A, RC3H1, ERCC6L2, EIF2AK2,
RANBP2, WASHC4, DCUN1D3, PRPF40A, NOL8, PRRC2C, SLC16A7, ZNF451, CNTD1, TOPORS, GPR155, ARL14EP, ZNF33B, PHACTR2, ATG2B, ZNF654, ZNF121, TRPM7, ZBTB44, DENND4C, KAT6A, ZNF257, CLOCK, ABCC9, ZNF546,
BAZ2B, ANKRD36B, BRAF, CPLANE1, APOOL, ASH1L, TRMT10B, ZNF43, PIBF1, ZBTB37, ZNF480, BLTP1, DOP1A, LLPH, AC092881.1, POLR1G, RUFY3, REL, PHF20L1, LCOR, TLK2, ATP6V0A2, SMG1, BMP2K, THOC2,
ZC3H14, HERC2P5, GOLGA6L9, RICTOR, ATAD5, TCHP, FAM133B, KMT2E, ZNF621, HOOK3, HACE1, SETD2, TSPAN19, ATM, ESF1, ZNF652, FAM186A, CEP152, PIAS2, SLC60A2, NAPG, HERC2P8, RP11-583F2.1, PBRM1, MAPKAPK5,
MORC3, SOX6, TOGARAM1, MON2, N4BP2L2, MAP3K2, MLLT10, POLK, DDX10, USP53, LRRFIP1P1, RRP15, TMF1, ZNF551, RIC8B, SPICE1, USP42, LATS1, TEX10, TERF1, ZFYVE16, ZDHHC15, ZNF567, DMTF1, CCSER2
